Organism: Mus musculus
Source: Rat Genome Database disease ontology annotations
Further genes annotated only to more specific terms: 5211
Evidence codes: IAGP association of genotype and phenotype; ISO sequence orthology

Genes annotated directly (8):
- Atp7b (ATPase, copper transporting, beta polypeptide): ISO PMID:11509115
- Ddr2 (discoidin domain receptor family, member 2): ameliorates, IAGP PMID:24293323
- Hmbs (hydroxymethylbilane synthase): sexual dimorphism, ISO PMID:1781034
- Hras (Hras proto-oncogene, GTPase): ISO PMID:3345576
- Il10 (interleukin 10): ISO PMID:28763918
- Nras (Nras proto-oncogene, GTPase): ISO PMID:3018923
- Pdcd10 (programmed cell death 10): ISO PMID:32186778
- Tert (telomerase reverse transcriptase): ISO from ClinVar PMID:23348503

Disease: liver carcinoma
A liver cancer that has material basis in epithelial cells.
Identifier: DOID:686
Parent terms: is a carcinoma; is a liver cancer
Child terms with annotated genes: hepatocellular carcinoma (5217)
